GAD Gene-Disease Associations
Organism: Homo sapiens
Source: Harmonizome
Gene-disease associations curated from genetic association studies

thyroid hormone resistance syndrome: THRB
  OMIM mapping confirmed by DO. [LS]. (Human Disease Ontology, DOID_11633)
obesity ; metabolic syndrome: FTO, IRS2
  disease cluster belonging to disease group metabolic (Genetic Association Database)
hiv infection; dementia, aids: CCL2
  disease cluster belonging to disease group infection (Genetic Association Database)
dermatitis, allergic contact; hand dermatoses: FLG
  disease cluster belonging to disease group immune (Genetic Association Database)
pediatric lymphoma: DAPK1
atrial fibrillation; recurrence: PITX2
  disease cluster belonging to disease group cardiovascular (Genetic Association Database)
atrial fibrillation; brain ischemia; stroke: ZFHX3
  disease cluster belonging to disease group cardiovascular (Genetic Association Database)
birth weight; hypertension: PPARG
  disease cluster belonging to disease group unknown (Genetic Association Database)
adenocarcinoma; carcinoma, squamous cell; cervical neoplasm; squamous cell carcinoma; uterine cervical neoplasms: TP53
  disease cluster belonging to disease group cancer (Genetic Association Database)
body weight; diabetes mellitus, type 2; obesity; overweight: KLF7
  disease cluster belonging to disease group metabolic (Genetic Association Database)
coronary heart disease in non-type 1 diabetes: ACE
  disease cluster belonging to disease group cardiovascular (Genetic Association Database)
adenocarcinoma; colorectal neoplasms; papillomavirus infections: TP53
  disease cluster belonging to disease group cancer (Genetic Association Database)
burkitt lymphoma; cell transformation, neoplastic; leukemia, lymphocytic, acute, l1; precursor cell lymphoblastic leukemia-lymphoma: NQO1
  disease cluster belonging to disease group cancer (Genetic Association Database)
coronary disease; death, sudden, cardiac: IL18
  disease cluster belonging to disease group cardiovascular (Genetic Association Database)
alzheimer's disease; aggressive behavior; psychotic symptoms: SLC6A4
  disease cluster belonging to disease group neurological (Genetic Association Database)
amyloidosis; kidney diseases; postoperative complications; recurrence: HLA-DRB1
  disease cluster belonging to disease group unknown (Genetic Association Database)
diabetes mellitus, type 2; inflammation; insulin resistance; metabolic syndrome x; myocardial infarction; stroke: GCKR, HNF1A
  disease cluster belonging to disease group metabolic (Genetic Association Database)
cardiovascular diseases; diabetes mellitus: APOA4
  disease cluster belonging to disease group cardiovascular (Genetic Association Database)
restenosis after percutaneous transluminal coronary angioplasty: AGT
  disease cluster belonging to disease group other (Genetic Association Database)
carcinoma; neoplasm invasiveness; urinary bladder neoplasms: FGFR3, TP53
  disease cluster belonging to disease group cancer (Genetic Association Database)
coronary disease; coronary heart disease; hypercholesterolemia: CYBA, HFE, IL6, MTHFR
  disease cluster belonging to disease group cardiovascular (Genetic Association Database)
carcinoma; thyroid neoplasms: CCDC6, GPX3, IRAK1, TRAF6
  disease cluster belonging to disease group cancer (Genetic Association Database)
liver failure, acute: TNF
leukemia, childhood acute; hypertension: ABCB1, CYP2C9
  disease cluster belonging to disease group cancer (Genetic Association Database)
congenital heart defects; heart defects, congenital; ventricular outflow obstruction: VEGFA
  disease cluster belonging to disease group developmental (Genetic Association Database)
primary melanomas.: BRAF
  disease cluster belonging to disease group cancer (Genetic Association Database)
hearing disorders; hearing problem: GJB2
  disease cluster belonging to disease group unknown (Genetic Association Database)
hypertension; hypertrophy, left ventricular; ventricular remodeling: ACE, AGTR1, ANG, CYP11B2, GDF15
  disease cluster belonging to disease group cardiovascular (Genetic Association Database)
cyp1a1 levels in lung tissue: AHR, GSTM1
  disease cluster belonging to disease group metabolic (Genetic Association Database)
fasting plasma glucose: ABCB11, G6PC2, GCK, MTNR1B, PRDM5, ZMAT4
  An fasting blood glucose measurement is a measurement of glucose in the blood of a patient at some defined time point after eating. (Experimental Factor Ontology, EFO_0004465)
